Organism: Mus musculus
Source: Enrichr library Allen Brain Atlas
Set type: genes expressed above or below the brain average in a brain structure
Resource: http://www.brain-map.org/

Up-regulated or higher (301):
Rfc3, Aif1, Plin4, Adamts6, Eif4ebp3, Slc26a3, Or10c1, Mrgpre, Mitf, Zfx, Slc25a31, Fam149a, Prpsap1, Katna1, Mlxipl, Aff1, Myh7, Slc6a18, Npc1l1, Igf1, Gpr82, Celsr1, Ccdc34, Cpsf7, Usp40,
Grin3b, Cyp1a1, Tmc6, C9ORF85, Sncg, Sap18, Kcnj16, Nlrc4, Arpc1b, Vac14, Ncoa4, Hlx, Stab1, Tshb, Slc9a5, Xpnpep2, Xcl1, Hspa12b, Tmem54, KIAA1324L, Pfkfb1, Wdr45, Hpx, Pdgfrl, Kank3,
Pof1b, Tmc1, Lsm14b, Ehmt1, Msh2, Avpr1a, Atp1b4, Corin, Shq1, Tdrd7, Slc40a1, Vwa5b1, Pask, Alx1, LOC730159, Parp12, Muc20, Slc2a4, Cd274, Zbtb6, Saxo1, Ikzf4, ZNF208, Dram2, Igbp1,
Il20ra, Rnf7, Adamts16, Grik4, Acsl1, Lyg2, Mast4, Mcm3, Upf3b, Dsc2, Dbp, Mrgprg, Syce2, Sfrp4, Mki67, Umodl1, Ghrhr, Fsip2, Pigv, Nr0b2, Pkd2l2, Fcer1g, Taf1d, Gpr45, Sema4f,
Rnf222, Six5, Ucp3, Birc3, Ddb2, Ptpn18, Arhgap42, Stk3, Gramd2b, TAS2R4, Tceal7, Awat1, Lad1, Trp53inp1, Tmprss7, Klhl15, Casp8ap2, Col9a1, Bpifb4, Slc6a19, Mpp4, Sgo2a, Arhgap28, Egf, Kcnmb2,
Gpr153, Fbxo36, Mgst2, Aoc3, Zdhhc4, Pcdhb1, Adam29, Abhd10, Hoxd10, Pcnx3, Tcfl5, Stx19, Aicda, Lrrc8a, C1ql4, Ccne2, Ndst2, Cox16, Lmo2, Otop1, Setbp1, Tpmt, Irak1bp1, Psme2, Gpr139,
C2cd4c, Wbp2nl, Itga10, Pkd1l1, Or10j5, Kcnrg, Crbn, Tmem229a, Gemin5, Dus4l, Slc2a5, Bnipl, Btnl9, Osr2, Ctnna3, Parvb, Dytn, Pcdhga2, Tmem17, Rwdd4a, Bin3, C14ORF2, St6galnac4, Slamf1, Spn,
Pycr2, Ctrl, Gsdmd, S100g, Mepe, C16ORF95, Fhit, VN1R4, Camsap3, Traf3, Pou4f1, SLCO6A1, Tshr, Fbxl7, Or1d2, Adamts10, Cnga2, Ift54, Myo6, Aqp5, Tex13b, Slc50a1, Rbm4b, Ccs, Irak3,
Spint4, Wdr72, Thada, Hdac10, Smurf2, Tfpi, Gigyf2, Rcbtb2, Znrd2, Cib2, ZNF438, Mcm6, Lgr5, Pot1a, Trpv1, Agr2, Ifng, Immp2l, Oasl2, Palb2, C11ORF73, Zdhhc21, Cd3e, Sema3b, Ceacam20,
S100a10, Ccr4, Gbx2, Cyth2, C9ORF64, Arl13a, Eml6, Prss35, Leprot, C14ORF180, Elf4, Foxa3, Pla2g4a, Plekhm1, Zfp280c, Prrg4, Upk1b, Atp7a, Zfp503, Rbm19, Fan1, Ikbip, C20ORF195, Ppp1r27, Acad8,
ZNF189, Rce1, Fam170a, Psma8, Tph2, Tssk3, Zfp341, Or2t6, Gtsf1, Hacd1, Cd300lg, Cd80, Fbxo17, Slc25a47, Gpc4, Gngt1, Fgf15, Gsx2, Rfx6, Thumpd2, Ano2, Kiss1, Il12rb1, Prodh2, Elmo3,
Irf1, Galntl5, Sctr, Mos, Cndp1, Prpf3, Galnt1, Dnase1, Dmac2l, C10ORF62, Ephb4, Garin5b, Cbx8, Kcng2, Paqr8, Or2c1, Adamts14, Tjp3, Ocm, Frs3, Slc38a5, Klhl25, Tnfrsf14, Pear1, Tut4,
Lrp2bp

Down-regulated or lower (300):
Edem2, Pggt1b, Insrr, Usf1, C1qtnf3, Wdr41, Zyg11a, ZNF705A, Ankrd45, Slc16a2, HMP19, Dph2, Dda1, Cul1, Capns1, Qrfpr, Mmp20, Slc19a3, Cenpe, Bcl2l14, Klf3, Ctdsp2, Or4d5, Plau, Pax1,
Tbc1d20, Bicdl2, Bptf, Cxcr3, Gga1, Zswim5, Tm2d3, ZNF416, Agbl5, Sema3f, Carf, Ppp6r2, Ncam2, Snx13, Gdap1l1, Ttc4, Rsl24d1, Ntan1, Nr2f2, Adamts7, Cdx1, Psmd4, Pdss1, Cbfa2t3, Hvcn1,
Rangap1, Mri1, Rela, Htra4, Rab3a, Ttc36, N4bp2l2, Rtbdn, Ugt1a1, Trim40, Efcab6, Tubgcp2, Snu13, Itfg1, Eef2kmt, Cga, Eif2b1, St8sia2, Usp51, Cd200r1l, Anapc1, Rnf38, Med12l, Snap25, Fzd5,
Ube2j1, Aqp3, Noto, Cyp27b1, Mapk8ip2, Cbx1, Ndfip1, Rcn3, Fbxl8, Arhgap45, Tmprss11e, Ier5l, Adra2a, Tafa2, Cib4, Upk1a, Prom2, Ribc2, Txndc9, C7ORF25, Zp2, Ero1a, Aars1, Klf14, Hnrnph3,
Zfp239, Lhfpl4, Pgls, Ncaph, Ccdc68, Ndor1, Fbxo21, Pcid2, Las1l, Papolb, Atp6v0a2, Bbs7, Slc39a4, Srfbp1, Il23a, Cacna1d, Olig2, Abca9, Kif22, Banp, Cabp5, Itgb3, Ltbp4, Dnaaf11, Ppp6r3,
Slc24a3, Cryz, Prkca, Dmrtc2, Dlx3, Col13a1, Cstf2t, Morc3, C12ORF55, Bhlhe23, Samsn1, Frmd8, Slc66a2, Ppp4r1, Zic4, Prr3, Hfe, Wfs1, Ssx2ip, Itm2a, Cenpk, Pcdha7, Med30, Gja4, Clic3,
Get3, Hp, UGT1A4, Ednrb, Txnl4a, Chga, Fam107b, Ttc13, Tnfaip8l1, Pgm2l1, Fam133b, Cbfa2t2, Unc5c, Zfp426, Set, Snx3, Pigs, Ywhae, C8g, Depdc1a, Hltf, Cdk10, Wdr37, Lsm11, Synj2,
Cxcr5, Aco2, Acot1, Trim17, Lzts2, Mrpl40, Ttc5, P3h3, Ambp, Pdha1, Sirt7, Pabir1, Eif2ak2, Nr1d2, Gpbp1, Krtcap3, Rsf1, Slc10a2, Sebox, Agxt, Dtnb, Pcdhgb5, Ubl3, Cnr2, C9ORF78,
Taf8, Zdhhc24, Tmed10, Ifit1bl2, C16ORF74, Ranbp9, Appl1, Slc46a2, Flot1, Stx3, Ccdc14, Nme6, Chd4, Hspbap1, Cbr4, Serpinb8, Irx1, Nck1, Pabpc4l, Il17f, U2af2, Tubb2b, Wnk4, Vash2, Eya3,
Bbc3, Cmklr1, Ttc9b, Brwd1, Dynlt2b, Katnal1, Pnp, Rbm28, Git2, Mettl25b, C11ORF68, Asrgl1, Syt6, Zmat1, Prkcq, Ccnb3, Ncdn, Klhl6, LOC100505767, OR13C8, Tsnaxip1, Dtx4, Txndc12, Dner, Kif2b,
Rnf8, Tmem138, CLCA4, Atat1, C6ORF163, Ap4e1, Ro60, Cd47, Tmem150a, Kdelr1, Snx18, Kcnk16, SERPINB4, Rpl7, Krt8, Syngr2, Cox18, Atp6v1d, Rpl6, Apip, Pawr, Pou3f2, Cdcp2, Osbpl2, Kif11,
Cirbp, Angel1, Rbm15b, Lamb1, Zdhhc1, Wipi1, Pdxp, Rplp0, Tm4sf1, Itih4, Tnpo3, Eng, Syt1, Llgl1, Mon1b, Hacl1, Psap, Glt6d1, Gpr162, Arrb2, Cdk7, Pdss2, Chrng, P2rx3, Mrpl38

Set: r7 part of paragigantocellular nucleus
